Organism: Homo sapiens
Source: Harmonizome dataset GO Biological Process Annotations 2025
Set type: biological process
Association: gene-biological process associations from curated gene annotations
Measurement: association by literature curation

Genes (14):
- DDX11 (DEAD/H-box helicase 11)
- DNAJC5 (DnaJ heat shock protein family (Hsp40) member C5)
- IPPK (inositol-pentakisphosphate 2-kinase)
- MACROH2A1 (macroH2A.1 histone)
- MACROH2A2 (macroH2A.2 histone)
- MARS1 (methionyl-tRNA synthetase 1)
- MTOR (mechanistic target of rapamycin kinase)
- NOL11 (nucleolar protein 11)
- NOP53 (NOP53 ribosome biogenesis factor)
- PIH1D1 (PIH1 domain containing 1)
- PWP1 (PWP1 homolog, endonuclein)
- SIRT7 (sirtuin 7)
- SMARCA4 (SWI/SNF related BAF chromatin remodeling complex subunit ATPase 4)
- SMARCB1 (SWI/SNF related BAF chromatin remodeling complex subunit B1)

Gene list: regulation of transcription of nucleolar large rRNA by RNA polymerase I
Link: http://amigo.geneontology.org/amigo/term/GO:1901836
